# ZNF23 (zinc finger protein 23)

Organism: Homo sapiens
Source: ChEA3 tissue library, skin
Content: genes co-expressed with the factor in samples of this tissue

Co-expressed genes (300):
LSP1P3 RP1-161C16.1 RP11-119F7.3 AC013467.1 RP11-5A11.1 RP11-476B13.2 KB-1042C11.1 RPS3AP53 SLC22A10 CTD-2555K7.1 AC002543.2 RIMKLBP2 COX19 RP11-583F2.6 RP11-493E3.2 AC092718.1 RP11-1099M24.8 HMGB3P17 RP11-98J23.2 OR7E13P CTD-2015H6.2 PAN3 FCF1P7 VN1R83P TAB3P1
CYCSP11 RP11-420A21.1 RP11-472I20.6 RP11-480O10.2 AC009950.1 AC010547.9 PGBD1 HIGD1B COX7BP2 CTRC CTD-3148I10.9 C9orf50 OR7E104P KCNG4 THAP5P1 RP11-452J6.2 ZNF530 ZNF215 TERB1 CIMAP1A ZNF674 PEX2 CTD-2353N24.1 CTAGE16P ZNF169
ZNF766 PITX2 SNX27 BCKDHB PKNOX1 ABHD1 RP11-271C24.3 MORN3 ZBED8L RPS6P20 MTFMT CYP17A1 WBP1LP2 TSLIG3C SULT2A1 SPMIP5 RPL30P1 CLRN1 TPH1 TLCD5 SNX18P10 RP11-335F8.2 RPL32P34 RP11-332G1.1 C1QTNF3-AMACR
RP11-397J20.1 BLZF2P SLC35B3 FRRS1L RPS27L PCMTD1P3 TMPRSS11BNL MIOX FTH1P25 CTD-2313N18.7 ZDHHC2 DZANK1 AC016712.1 TMEM78 MRPS17P1 ZNF554 RP11-517P14.7 PTBP2 SLC26A8 ADGRD2 KLF2P4 RP11-537I16.2 FLACC1 RP11-575C1.1 RNF38
MTND4P11 CRYZL1 MLKL LGSN RP5-966M1.5 GOLGA2P6 TMEM217 ACOXL KLHL12 RASGRF1 AC110926.4 CTB-167G5.6 ZNF556 ATP6V0A2 TMEM67 SLIRP-OT1 AGBL4 CFAP97D1 IARS2P1 ARHGAP42P4 DGKB PRR19 ZNF383 CTC-326K19.6 ZNF382
C5AR2 CNEP1R1 TBXA2R STX8P1 CALM1P2 RP11-301G23.1 TMEM213 SV2C MYT1L CH17-223I5.7 ZNF540 NCBP2 TMEM266 RP11-624D20.1 TARS3 OR51E2 MTCO2P11 CPLX4 SVOP RP11-644F5.10 LRRC10 PTGES3L AC011406.2 RPL24P8 PLEKHD1
RP11-286N22.8 ADHFE1 MISO1 CRX ZNF789 KIAA1549 TCF23 FBXO38 CTD-2521M24.4 F2RL3 USHBP1 FAAP24 NMNAT1 AC090453.1 SPANXD RP5-1000K24.2 RP11-52B19.1 RP3-522D1.2 RAB3B CYP3A43 BOLA3P3 METTL15P1 GOLGA8H DFFB LPO
HENMT1 SMARCE1P3 SPIB NCMAP ADAM29 ZNF419 HSP90AB4P KRR1P1 FCAR FAM186A RP1-199J3.5 WDR31 DNAJC22 GPAT2 SYCP1 LILRA2 MEFV ACBD7 XYLT2 OR6M1 RP11-307A17.2 NPFFR1 NBPF14 ZBTB8B CLLU1
FBXW12 CCNB3P1 RP11-339B9.1 SLC25A33 UGT2B15 DENND10 CAMK2D DACT3 BCL2L15 NDUFA5P3 NLRP12 CTC-281F24.3 CA5A HAPLN4 ZNF843 ANGPT1 ENPP6 BEND2 MEIOC HSPD1P15 CYP1A2 OR13I1P DNM1P46 ATP1A4 RP3-405J10.2
BCL2L14 AP006285.1 AP006285.2 RP11-566K19.12 NAP1L6P POU5F1B NOTO CIRSR LINC03042 IFT81 SLC28A2 STMND1 TAS2R64P TPM3P2 LILRB1 HAMP ANKRD30B ZNF568 SPACA6 AC018735.1 RP11-640N20.5 PBK TXNL1 WNT9B RP11-295P9.13
AIRE RXYLT1 AL354828.1 DMBT1L1 RP11-583F2.1 RP11-15G8.1 KCNE3 HNRNPA1P35 COPS5 UTS2 BNIP3P28 NUDCD2 ASB18 ZNF583 CHST6 B3GALNT1P1 NMUR1 RP11-364B6.2 CAP2 MILR1 TAS2R4 PPIL3 ST18 MFAP1P1 MSANTD1
EYS ZNF596 CCDC198 PTGR2 WDR17 KLF17 WDR93 KIR3DX1 TVP23B GVQW1 POLN AC009238.6 ZNF713 ATXN2 METTL4 RPL17P17 DUSP5P1 YWHAQP5 C2CD4A ZNF486 ZNF793 CMC2 SAG ADAM3A FAM227A
